Organism: Homo sapiens
Source: Harmonizome dataset HMDB Metabolites of Enzymes
Set type: metabolite
Association: protein-metabolite associations by manual literature curation
Measurement: association by literature curation

Genes (34):
- APOA1 (apolipoprotein A1)
- APOA4 (apolipoprotein A4)
- APOA5 (apolipoprotein A5)
- APOB (apolipoprotein B)
- APOC3 (apolipoprotein C3)
- APOE (apolipoprotein E)
- CD36 (CD36 molecule (CD36 blood group))
- CEL (carboxyl ester lipase)
- CES1 (carboxylesterase 1)
- CETP (cholesteryl ester transfer protein)
- CPT1A (carnitine palmitoyltransferase 1A)
- CPT1B (carnitine palmitoyltransferase 1B)
- CPT2 (carnitine palmitoyltransferase 2)
- DGAT1 (diacylglycerol O-acyltransferase 1)
- DGAT2 (diacylglycerol O-acyltransferase 2)
- LIPA (lipase A, lysosomal acid type)
- LIPC (lipase C, hepatic type)
- LIPE (lipase E, hormone sensitive type)
- LIPF (lipase F, gastric type)
- LIPG (lipase G, endothelial type)
- LPL (lipoprotein lipase)
- MGLL (monoglyceride lipase)
- MOGAT1 (monoacylglycerol O-acyltransferase 1)
- MOGAT2 (monoacylglycerol O-acyltransferase 2)
- MOGAT3 (monoacylglycerol O-acyltransferase 3)
- MTTP (microsomal triglyceride transfer protein)
- P4HB (prolyl 4-hydroxylase subunit beta)
- PLB1 (phospholipase B1)
- PNLIP (pancreatic lipase)
- PNLIPRP1 (pancreatic lipase related protein 1)
- PNLIPRP2 (pancreatic lipase related protein 2 (gene/pseudogene))
- PNPLA3 (patatin like domain 3, 1-acylglycerol-3-phosphate O-acyltransferase)
- PNPLA4 (patatin like domain 4, phospholipase and triacylglycerol lipase)
- SLC27A1 (solute carrier family 27 member 1)

Gene set: TG(15:0/18:2(9Z,12Z)/20:2n6)
Link: http://www.hmdb.ca/metabolites/HMDB43411
